Gene list: codonoposide
Species: Homo sapiens
Database: Harmonizome dataset CTD Gene-Chemical Interactions
Link: http://ctdbase.org/detail.go?type=chem&acc=C463759
Set type: chemical
Association: gene-chemical associations by manual literature curation
Measurement: association by literature curation

Genes (8):
XIAP, CASP9, BID, DIABLO, CASP3, CYCS, BAX, CASP8
